root endodermis, root (part 1 of 4)
Oryza sativa, Plant Cell Marker DataBase

Plant Ontology: PO:0005059
Tissue: root

Markers, experimental evidence (42):
- LOC4340632 (anthranilate O-methyltransferase 2): PMID 32943451, 33824350
- LOC4336050 (casparian strip membrane protein 6): PMID 32943451, 33824350
- LOC4349411 (serine/threonine-protein kinase SAPK3): PMID 32943451, 33824350
- LOC4337686 (phosphoinositide phospholipase C 2): PMID 32943451, 33824350
- LOC4342677 (uncharacterized LOC4342677): PMID 32943451, 33824350
- LOC4332235 (uncharacterized LOC4332235): PMID 32943451, 33824350
- LOC4332551 (laccase-3-like): PMID 32943451, 33824350
- Os09g0425400: PMID 32943451, 33824350
- LOC112937981 (uncharacterized LOC112937981): PMID 32943451, 33824350
- LOC_Os01g16890: PMID 33352304, 33352304, DOI: https://doi.org/10.1016/j.jgg.2021.06.001
- LOC4327394 (uncharacterized LOC4327394): PMID 32943451, 33824350
- OsBURP07: PMID 32943451, 33824350
- LOC_Os06g22960: PMID 18037610, DOI: https://doi.org/10.1016/j.jgg.2021.06.001
- LOC4348135 (uncharacterized LOC4348135): PMID 32943451, 33824350
- Os07g0511400: PMID 32943451, 33824350
- LOC9267513 (proline-rich receptor-like protein kinase PERK2): PMID 32943451, 33824350
- LOC_Os04g47220: PMID 18037610, DOI: https://doi.org/10.1016/j.jgg.2021.06.001
- LOC4331194 (aquaporin PIP 1-3-like): PMID 32943451, 33824350
- LOC4336437 (UDP-glycosyltransferase 73C7): PMID 32943451, 33824350
- Os02g0782900: PMID 32943451, 33824350
- LOC4329005 (probable inactive nicotinamidase At3g16190): PMID 32943451, 33824350
- LOC4341667 (lysosomal Pro-X carboxypeptidase): PMID 32943451, 33824350
- LOC9269616 (dirigent protein 24): PMID 32943451, 33824350
- LOC4348080 (alpha-mannosidase): PMID 32943451, 33824350
- LOC4346389 (probable LRR receptor-like serine/threonine-protein kinase At4g37250): PMID 32943451, 33824350
- LOC4337453 (casparian strip membrane protein 1-like): PMID 32943451, 33824350
- LOC4325034 (extensin-1): PMID 32943451, 33824350
- LOC4330713 (aquaporin NIP2-1-like): PMID 32943451, 33824350
- LOC4326358 (D-amino-acid transaminase, chloroplastic): PMID 32943451, 33824350
- LOC_Os01g48770: PMID 33352304, 33352304, DOI: https://doi.org/10.1016/j.jgg.2021.06.001
- LOC4343487 (glucan endo-1,3-beta-glucosidase GIV): PMID 32943451, 33824350
- LOC4325127 (peroxidase 9): PMID 32943451, 33824350
- LOC_Os05g39960: PMID 33352304, 33352304, DOI: https://doi.org/10.1016/j.jgg.2021.06.001
- LOC4332308 (aldehyde oxidase GLOX): PMID 32943451, 33824350
- LOC4327297 (stem 28 kDa glycoprotein): PMID 32943451, 33824350
- LOC9272689 (casparian strip membrane protein 3): PMID 32943451, 33824350
- LOC4350138 (receptor protein-tyrosine kinase CEPR2): PMID 32943451, 33824350
- LOC4343443 (thiamine thiazole synthase, chloroplastic-like): PMID 32943451, 33824350
- LOC4324848 (bidirectional sugar transporter SWEET1a-like): PMID 32943451, 33824350
- LOC4349064 (heavy metal-associated isoprenylated plant protein 39): PMID 32943451, 33824350
- LOC_Os08g03450: PMID 33352304, 33352304, DOI: https://doi.org/10.1016/j.jgg.2021.06.001
- LOC4346934 (cysteine endopeptidase RepA-like): PMID 32943451, 33824350

Markers, scrna-seq evidence (6433):
Add-EVM0015885, EVM014237, EVM020659, EVM021130, EVM024455, EVM037029, gp1, KIN14H, LOC107276153, LOC107276664, LOC107276713, LOC107277012, LOC107277228, LOC107277978, LOC107278101, LOC107278344, LOC107278535, LOC107278714, LOC107280052, LOC112935987, LOC112936013, LOC112936035, LOC136356814, LOC4323834, LOC4324030,
LOC4324048, LOC4324050, LOC4324077, LOC4324162, LOC4324202, LOC4324293, LOC4324302, LOC4324303, LOC4324590, LOC4324683, LOC4324738, LOC4324802, LOC4324822, LOC4325063, LOC4325089, LOC4325154, LOC4325200, LOC4325217, LOC4325257, LOC4325302, LOC4325342, LOC4325371, LOC4325458, LOC4325470, LOC4325548,
LOC4325608, LOC4325632, LOC4325643, LOC4325717, LOC4325827, LOC4325845, LOC4325938, LOC4325974, LOC4326041, LOC4326222, LOC4326350, LOC4326362, LOC4326545, LOC4326549, LOC4326550, LOC4326559, LOC4326612, LOC4326653, LOC4326700, LOC4326733, LOC4326775, LOC4326799, LOC4326815, LOC4327008, LOC4327030,
LOC4327104, LOC4327219, LOC4327260, LOC4327303, LOC4327365, LOC4327368, LOC4327382, LOC4327441, LOC4327462, LOC4327476, LOC4327566, LOC4327587, LOC4327674, LOC4328060, LOC4328158, LOC4328187, LOC4328232, LOC4328365, LOC4328399, LOC4328541, LOC4328671, LOC4328745, LOC4328809, LOC4328822, LOC4328872,
LOC4328909, LOC4328914, LOC4329028, LOC4329035, LOC4329057, LOC4329234, LOC4329322, LOC4329366, LOC4329441, LOC4329446, LOC4329525, LOC4329637, LOC4329646, LOC4329768, LOC4329781, LOC4329832, LOC4329847, LOC4329949, LOC4329953, LOC4329965, LOC4330209, LOC4330285, LOC4330462, LOC4330521, LOC4330529,
LOC4330569, LOC4330589, LOC4330603, LOC4330616, LOC4331056, LOC4331062, LOC4331181, LOC4331236, LOC4331270, LOC4331274, LOC4331300, LOC4331328, LOC4331462, LOC4331554, LOC4331590, LOC4331735, LOC4331779, LOC4331838, LOC4331866, LOC4331867, LOC4331875, LOC4331940, LOC4331942, LOC4331988, LOC4332003,
LOC4332081, LOC4332083, LOC4332115, LOC4332163, LOC4332165, LOC4332324, LOC4332353, LOC4332435, LOC4332489, LOC4332531, LOC4332563, LOC4332642, LOC4332679, LOC4332736, LOC4332764, LOC4332775, LOC4332840, LOC4332841, LOC4332851, LOC4332884, LOC4332906, LOC4332935, LOC4333035, LOC4333056, LOC4333060,
LOC4333092, LOC4333101, LOC4333291, LOC4333327, LOC4333345, LOC4333361, LOC4333381, LOC4333462, LOC4333475, LOC4333478, LOC4333538, LOC4333625, LOC4333648, LOC4333659, LOC4333667, LOC4333677, LOC4333679, LOC4333772, LOC4333799, LOC4333814, LOC4333898, LOC4333962, LOC4333964, LOC4334188, LOC4334308,
LOC4334403, LOC4334469, LOC4334573, LOC4334667, LOC4334671, LOC4334800, LOC4334820, LOC4334835, LOC4334856, LOC4335218, LOC4335293, LOC4335473, LOC4335509, LOC4335551, LOC4335723, LOC4335724, LOC4335845, LOC4335854, LOC4335968, LOC4335982, LOC4336046, LOC4336146, LOC4336163, LOC4336287, LOC4336299,
LOC4336317, LOC4336485, LOC4336545, LOC4336584, LOC4336618, LOC4336644, LOC4336704, LOC4336738, LOC4336800, LOC4336897, LOC4337032, LOC4337220, LOC4337293, LOC4337303, LOC4337340, LOC4337459, LOC4337540, LOC4337541, LOC4337554, LOC4337602, LOC4337783, LOC4337794, LOC4337890, LOC4337937, LOC4337976,
LOC4338155, LOC4338176, LOC4338267, LOC4338378, LOC4338459, LOC4338508, LOC4338548, LOC4338564, LOC4338593, LOC4338611, LOC4338879, LOC4338881, LOC4338914, LOC4338967, LOC4339080, LOC4339099, LOC4339131, LOC4339160, LOC4339201, LOC4339319, LOC4339398, LOC4339400, LOC4339427, LOC4339466, LOC4339507,
LOC4339540, LOC4339555, LOC4339580, LOC4339641, LOC4339742, LOC4339845, LOC4339932, LOC4339986, LOC4339991, LOC4339998, LOC4340005, LOC4340048, LOC4340089, LOC4340142, LOC4340299, LOC4340513, LOC4340580, LOC4340601, LOC4340612, LOC4340706, LOC4340741, LOC4340765, LOC4340840, LOC4340910, LOC4340927,
LOC4341029, LOC4341140, LOC4341195, LOC4341205, LOC4341238, LOC4341258, LOC4341281, LOC4341462, LOC4341584, LOC4341621, LOC4341684, LOC4341690, LOC4341701, LOC4341767, LOC4341777, LOC4341789, LOC4341914, LOC4341920, LOC4342032, LOC4342063, LOC4342176, LOC4342315, LOC4342317, LOC4342343, LOC4342429,
LOC4342459, LOC4342464, LOC4342510, LOC4342618, LOC4342652, LOC4342656, LOC4342695, LOC4342953, LOC4342981, LOC4342996, LOC4343011, LOC4343020, LOC4343134, LOC4343215, LOC4343304, LOC4343352, LOC4343525, LOC4343540, LOC4343558, LOC4343606, LOC4343679, LOC4343835, LOC4343872, LOC4343875, LOC4343902,
LOC4343942, LOC4343966, LOC4344008, LOC4344029, LOC4344056, LOC4344162, LOC4344203, LOC4344224, LOC4344241, LOC4344290, LOC4344300, LOC4344302, LOC4344386, LOC4344425, LOC4344463, LOC4344493, LOC4344663, LOC4344666, LOC4344739, LOC4344825, LOC4344840, LOC4344865, LOC4344871, LOC4344937, LOC4345070,
LOC4345200, LOC4345238, LOC4345281, LOC4345291, LOC4345316, LOC4345477, LOC4345496, LOC4345580, LOC4345582, LOC4345872, LOC4345991, LOC4345996, LOC4346021, LOC4346044, LOC4346121, LOC4346129, LOC4346171, LOC4346195, LOC4346236, LOC4346292, LOC4346391, LOC4346446, LOC4346458, LOC4346460, LOC4346518,
LOC4346824, LOC4346853, LOC4346888, LOC4346932, LOC4347074, LOC4347159, LOC4347161, LOC4347321, LOC4347436, LOC4347446, LOC4347467, LOC4347473, LOC4347488, LOC4347496, LOC4347529, LOC4347610, LOC4347627, LOC4347787, LOC4347854, LOC4347920, LOC4347962, LOC4348007, LOC4348273, LOC4348309, LOC4348460,
LOC4348558, LOC4348588, LOC4348590, LOC4348638, LOC4348745, LOC4348843, LOC4349075, LOC4349156, LOC4349216, LOC4349217, LOC4349384, LOC4349475, LOC4349477, LOC4349579, LOC4349587, LOC4349637, LOC4349793, LOC4349930, LOC4350082, LOC4350220, LOC4350250, LOC4350476, LOC4350564, LOC4350617, LOC4350687,
LOC4350696, LOC4350797, LOC4350798, LOC4350827, LOC4351052, LOC4351209, LOC4351232, LOC4351264, LOC4351341, LOC4351499, LOC4351541, LOC4351818, LOC4351917, LOC4352058, LOC4352200, LOC4352218, LOC4352286, LOC4352339, LOC4352397, LOC4352398, LOC4352422, LOC4352435, LOC4352552, LOC4352553, LOC4352626,
LOC4352643, LOC4352706, LOC4352735, LOC4352769, LOC4352781, LOC4352813, LOC4352848, LOC9266027, LOC9266097, LOC9266109, LOC9266128, LOC9266224, LOC9266831, LOC9267147, LOC9267195, LOC9267434, LOC9267512, LOC9268074, LOC9268261, LOC9269273, LOC9269435, LOC9269515, LOC9269685, LOC9270267, LOC9270381,
LOC9270488, LOC9270624, LOC9270670, LOC9270735, LOC9270781, LOC9270807, LOC9270850, LOC9270894, LOC9270965, LOC9271247, LOC9271498, LOC9271771, LOC9271790, LOC9271982, LOC9272115, LOC9272152, LOC9272205, LOC9272258, LOC9272385, LOC9272478, LOC9272546, LOC9272621, LOC9272624, LOC9272643, LOC9272665,
LOC_Os01g01060, LOC_Os01g01080, LOC_Os01g01130, LOC_Os01g01302, LOC_Os01g01307, LOC_Os01g01340, LOC_Os01g01350, LOC_Os01g01369, LOC_Os01g01410, LOC_Os01g01484, LOC_Os01g01510, LOC_Os01g01520, LOC_Os01g01610, LOC_Os01g01640, LOC_Os01g01660, LOC_Os01g01670, LOC_Os01g01700, LOC_Os01g01710, LOC_Os01g01780, LOC_Os01g02200, LOC_Os01g02290, LOC_Os01g02300, LOC_Os01g02880, LOC_Os01g02940, LOC_Os01g03069,
LOC_Os01g03100, LOC_Os01g03110, LOC_Os01g03144, LOC_Os01g03160, LOC_Os01g03330, LOC_Os01g03340, LOC_Os01g03360, LOC_Os01g03390, LOC_Os01g03680, LOC_Os01g03740, LOC_Os01g03750, LOC_Os01g03950, LOC_Os01g03980, LOC_Os01g04030, LOC_Os01g04050, LOC_Os01g04170, LOC_Os01g04190, LOC_Os01g04260, LOC_Os01g04330, LOC_Os01g04350, LOC_Os01g04360, LOC_Os01g04370, LOC_Os01g04620, LOC_Os01g04670, LOC_Os01g04730,
LOC_Os01g04800, LOC_Os01g04930, LOC_Os01g04950, LOC_Os01g05010, LOC_Os01g05060, LOC_Os01g05080, LOC_Os01g05090, LOC_Os01g05140, LOC_Os01g05180, LOC_Os01g05430, LOC_Os01g05490, LOC_Os01g05510, LOC_Os01g05530, LOC_Os01g05560, LOC_Os01g05630, LOC_Os01g05650, LOC_Os01g05670, LOC_Os01g05800, LOC_Os01g05830, LOC_Os01g05840, LOC_Os01g05850, LOC_Os01g05959, LOC_Os01g05960, LOC_Os01g05970.1, LOC_Os01g06060,
LOC_Os01g06290, LOC_Os01g06440, LOC_Os01g06490, LOC_Os01g06590, LOC_Os01g06640, LOC_Os01g07090, LOC_Os01g07200, LOC_Os01g07250, LOC_Os01g07260, LOC_Os01g07360, LOC_Os01g07376, LOC_Os01g07382, LOC_Os01g07530, LOC_Os01g07720, LOC_Os01g07750, LOC_Os01g07780, LOC_Os01g07810, LOC_Os01g07910, LOC_Os01g07960, LOC_Os01g07970, LOC_Os01g08150, LOC_Os01g08380, LOC_Os01g08410, LOC_Os01g08450, LOC_Os01g08510,
LOC_Os01g08550, LOC_Os01g08580, LOC_Os01g08600, LOC_Os01g08700, LOC_Os01g08760, LOC_Os01g08830, LOC_Os01g08930, LOC_Os01g09080, LOC_Os01g09120, LOC_Os01g09220, LOC_Os01g09280, LOC_Os01g09320, LOC_Os01g09430, LOC_Os01g09510, LOC_Os01g09560, LOC_Os01g09580, LOC_Os01g09640, LOC_Os01g09670, LOC_Os01g10020, LOC_Os01g10230, LOC_Os01g10280, LOC_Os01g10340, LOC_Os01g10350, LOC_Os01g10640, LOC_Os01g10690,
LOC_Os01g10820, LOC_Os01g10830, LOC_Os01g10840, LOC_Os01g10850, LOC_Os01g11120, LOC_Os01g11230, LOC_Os01g11240, LOC_Os01g11414, LOC_Os01g11570, LOC_Os01g11590, LOC_Os01g11600, LOC_Os01g11710, LOC_Os01g11880, LOC_Os01g11946, LOC_Os01g12000, LOC_Os01g12080, LOC_Os01g12090, LOC_Os01g12190, LOC_Os01g12200, LOC_Os01g12260, LOC_Os01g12430, LOC_Os01g12460, LOC_Os01g12464, LOC_Os01g12464.1, LOC_Os01g12480,
LOC_Os01g12540, LOC_Os01g12550, LOC_Os01g12560, LOC_Os01g12580, LOC_Os01g12650, LOC_Os01g12710, LOC_Os01g12730, LOC_Os01g12800, LOC_Os01g12810, LOC_Os01g12830, LOC_Os01g12840, LOC_Os01g12860, LOC_Os01g13030, LOC_Os01g13030.1, LOC_Os01g13080, LOC_Os01g13090, LOC_Os01g13200, LOC_Os01g13390, LOC_Os01g13404, LOC_Os01g13420, LOC_Os01g13490, LOC_Os01g13520, LOC_Os01g13530, LOC_Os01g13550, LOC_Os01g13690,
LOC_Os01g13700, LOC_Os01g13720, LOC_Os01g13740, LOC_Os01g13760, LOC_Os01g13770, LOC_Os01g14040, LOC_Os01g14140, LOC_Os01g14420, LOC_Os01g14440, LOC_Os01g14550, LOC_Os01g14580, LOC_Os01g14590, LOC_Os01g14610, LOC_Os01g14670, LOC_Os01g14690, LOC_Os01g14790, LOC_Os01g14810, LOC_Os01g14820, LOC_Os01g14830, LOC_Os01g14840, LOC_Os01g14850, LOC_Os01g14950, LOC_Os01g14980, LOC_Os01g15010, LOC_Os01g15120,
LOC_Os01g15260, LOC_Os01g15270, LOC_Os01g15290, LOC_Os01g15290.1, LOC_Os01g15320, LOC_Os01g15340, LOC_Os01g15610, LOC_Os01g15790, LOC_Os01g15810, LOC_Os01g15830.1, LOC_Os01g15970, LOC_Os01g15979, LOC_Os01g16000, LOC_Os01g16010, LOC_Os01g16030, LOC_Os01g16080, LOC_Os01g16100, LOC_Os01g16146, LOC_Os01g16152, LOC_Os01g16190, LOC_Os01g16210, LOC_Os01g16220, LOC_Os01g16240, LOC_Os01g16350, LOC_Os01g16510,
LOC_Os01g16530, LOC_Os01g16540, LOC_Os01g16550, LOC_Os01g16620, LOC_Os01g16640, LOC_Os01g16650, LOC_Os01g16900, LOC_Os01g16910, LOC_Os01g16940, LOC_Os01g16970, LOC_Os01g17070, LOC_Os01g17150, LOC_Os01g17170, LOC_Os01g17190, LOC_Os01g17240, LOC_Os01g17320, LOC_Os01g18050, LOC_Os01g18070, LOC_Os01g18100, LOC_Os01g18120, LOC_Os01g18210, LOC_Os01g18320, LOC_Os01g18860, LOC_Os01g19130, LOC_Os01g19400,
LOC_Os01g19470, LOC_Os01g19490, LOC_Os01g19740, LOC_Os01g19820, LOC_Os01g19840, LOC_Os01g20110, LOC_Os01g20730, LOC_Os01g20780, LOC_Os01g20894, LOC_Os01g21120, LOC_Os01g21160, LOC_Os01g21180, LOC_Os01g21250, LOC_Os01g21250.1, LOC_Os01g21440, LOC_Os01g21560, LOC_Os01g21820, LOC_Os01g21960, LOC_Os01g22370, LOC_Os01g22490, LOC_Os01g22500, LOC_Os01g22520, LOC_Os01g22600, LOC_Os01g22660, LOC_Os01g23590,
LOC_Os01g23610, LOC_Os01g23620, LOC_Os01g23640, LOC_Os01g23680, LOC_Os01g23705, LOC_Os01g24020, LOC_Os01g24680, LOC_Os01g24690, LOC_Os01g24710, LOC_Os01g24764, LOC_Os01g24880, LOC_Os01g24940, LOC_Os01g25065, LOC_Os01g25610, LOC_Os01g26070, LOC_Os01g26160, LOC_Os01g26370, LOC_Os01g26970, LOC_Os01g27040, LOC_Os01g27240, LOC_Os01g27480, LOC_Os01g27520, LOC_Os01g27590, LOC_Os01g27720, LOC_Os01g27880,
LOC_Os01g28790, LOC_Os01g29469, LOC_Os01g29740, LOC_Os01g31360, LOC_Os01g31470, LOC_Os01g31610, LOC_Os01g31629, LOC_Os01g31690, LOC_Os01g31770, LOC_Os01g31800, LOC_Os01g32130, LOC_Os01g32350, LOC_Os01g32670, LOC_Os01g32720, LOC_Os01g32730, LOC_Os01g32780, LOC_Os01g32790, LOC_Os01g32800, LOC_Os01g32864, LOC_Os01g32964, LOC_Os01g33000, LOC_Os01g33020, LOC_Os01g33050, LOC_Os01g33090, LOC_Os01g33204,
LOC_Os01g33450, LOC_Os01g33800, LOC_Os01g33960, LOC_Os01g34200, LOC_Os01g34390, LOC_Os01g34420, LOC_Os01g34480, LOC_Os01g34610, LOC_Os01g34614, LOC_Os01g34620, LOC_Os01g34700, LOC_Os01g34780, LOC_Os01g35040, LOC_Os01g35160, LOC_Os01g35230, LOC_Os01g35990, LOC_Os01g36240, LOC_Os01g36390, LOC_Os01g36600, LOC_Os01g36920, LOC_Os01g36930, LOC_Os01g37090, LOC_Os01g37350, LOC_Os01g37480, LOC_Os01g37510,
LOC_Os01g37770, LOC_Os01g37790, LOC_Os01g37837, LOC_Os01g37960, LOC_Os01g37980, LOC_Os01g38244, LOC_Os01g38480, LOC_Os01g38490, LOC_Os01g38530, LOC_Os01g38580, LOC_Os01g38620, LOC_Os01g39010, LOC_Os01g39070, LOC_Os01g39290, LOC_Os01g39330, LOC_Os01g39780, LOC_Os01g39790, LOC_Os01g39830, LOC_Os01g40000, LOC_Os01g40070, LOC_Os01g40110, LOC_Os01g40260, LOC_Os01g40280, LOC_Os01g40310, LOC_Os01g40480,
LOC_Os01g40570, LOC_Os01g40620, LOC_Os01g40650, LOC_Os01g40710, LOC_Os01g40760, LOC_Os01g40860, LOC_Os01g41120, LOC_Os01g41220, LOC_Os01g41610, LOC_Os01g41710, LOC_Os01g41880, LOC_Os01g41900, LOC_Os01g42010, LOC_Os01g42040, LOC_Os01g42380, LOC_Os01g42430, LOC_Os01g42470, LOC_Os01g42470.1, LOC_Os01g42510, LOC_Os01g42529, LOC_Os01g42650, LOC_Os01g42730, LOC_Os01g42770, LOC_Os01g42820, LOC_Os01g42830,
LOC_Os01g42850, LOC_Os01g42870, LOC_Os01g42970, LOC_Os01g42980, LOC_Os01g43030, LOC_Os01g43070, LOC_Os01g43080, LOC_Os01g43090, LOC_Os01g43120, LOC_Os01g43160, LOC_Os01g43250, LOC_Os01g43330, LOC_Os01g43360, LOC_Os01g43390, LOC_Os01g43420, LOC_Os01g43480, LOC_Os01g43520, LOC_Os01g43540, LOC_Os01g43580, LOC_Os01g43610, LOC_Os01g43639, LOC_Os01g43700, LOC_Os01g43870.1, LOC_Os01g44120, LOC_Os01g44210,
LOC_Os01g44230, LOC_Os01g44310, LOC_Os01g44394, LOC_Os01g44980, LOC_Os01g45250, LOC_Os01g45390, LOC_Os01g45530, LOC_Os01g45550, LOC_Os01g45640, LOC_Os01g45670, LOC_Os01g45700, LOC_Os01g45720, LOC_Os01g45750, LOC_Os01g46020, LOC_Os01g46070, LOC_Os01g46290, LOC_Os01g46350, LOC_Os01g46380, LOC_Os01g46610, LOC_Os01g46980, LOC_Os01g47080, LOC_Os01g47190, LOC_Os01g47200, LOC_Os01g47330, LOC_Os01g47340,
LOC_Os01g47350, LOC_Os01g47490, LOC_Os01g47550, LOC_Os01g47560, LOC_Os01g47600, LOC_Os01g47660, LOC_Os01g47740, LOC_Os01g47770, LOC_Os01g47780, LOC_Os01g48270, LOC_Os01g48280, LOC_Os01g48300, LOC_Os01g48330, LOC_Os01g48370, LOC_Os01g48390, LOC_Os01g48420, LOC_Os01g48444, LOC_Os01g48680, LOC_Os01g48690, LOC_Os01g48720, LOC_Os01g48750, LOC_Os01g48760, LOC_Os01g48810, LOC_Os01g48960, LOC_Os01g48990,
LOC_Os01g49000, LOC_Os01g49026, LOC_Os01g49190, LOC_Os01g49200, LOC_Os01g49290, LOC_Os01g49320, LOC_Os01g49350, LOC_Os01g49380, LOC_Os01g49510, LOC_Os01g49529, LOC_Os01g49580, LOC_Os01g49770, LOC_Os01g49890, LOC_Os01g49900, LOC_Os01g49910, LOC_Os01g49920, LOC_Os01g50030, LOC_Os01g50200, LOC_Os01g50340, LOC_Os01g50410, LOC_Os01g50760, LOC_Os01g50810, LOC_Os01g50820, LOC_Os01g50900, LOC_Os01g50910,
LOC_Os01g50930, LOC_Os01g50934, LOC_Os01g50960, LOC_Os01g50970, LOC_Os01g51020, LOC_Os01g51220, LOC_Os01g51290, LOC_Os01g51300, LOC_Os01g51330, LOC_Os01g51390, LOC_Os01g51410, LOC_Os01g51700, LOC_Os01g51850, LOC_Os01g51870, LOC_Os01g51980, LOC_Os01g52090, LOC_Os01g52214, LOC_Os01g52230.1, LOC_Os01g52240, LOC_Os01g52390, LOC_Os01g52460, LOC_Os01g52490, LOC_Os01g52610, LOC_Os01g52720, LOC_Os01g52730,
LOC_Os01g52851, LOC_Os01g52864, LOC_Os01g53000, LOC_Os01g53030, LOC_Os01g53060, LOC_Os01g53079, LOC_Os01g53140, LOC_Os01g53150, LOC_Os01g53160, LOC_Os01g53280, LOC_Os01g53350, LOC_Os01g53450, LOC_Os01g53470, LOC_Os01g53560, LOC_Os01g53620, LOC_Os01g53680, LOC_Os01g53700, LOC_Os01g53840, LOC_Os01g53900, LOC_Os01g53920, LOC_Os01g53940, LOC_Os01g53990, LOC_Os01g54080, LOC_Os01g54100, LOC_Os01g54300,
LOC_Os01g54340, LOC_Os01g54370, LOC_Os01g54540, LOC_Os01g54590, LOC_Os01g54600, LOC_Os01g54670, LOC_Os01g54730, LOC_Os01g54870, LOC_Os01g54910, LOC_Os01g54920, LOC_Os01g54940, LOC_Os01g55020, LOC_Os01g55030, LOC_Os01g55050, LOC_Os01g55070, LOC_Os01g55110, LOC_Os01g55150, LOC_Os01g55170, LOC_Os01g55190, LOC_Os01g55220, LOC_Os01g55260, LOC_Os01g55270, LOC_Os01g55290, LOC_Os01g55340, LOC_Os01g55370,
LOC_Os01g55410, LOC_Os01g55540, LOC_Os01g55560, LOC_Os01g55570, LOC_Os01g55650, LOC_Os01g55670, LOC_Os01g55700, LOC_Os01g55720, LOC_Os01g55730, LOC_Os01g55740, LOC_Os01g55770, LOC_Os01g55780, LOC_Os01g55799, LOC_Os01g55820, LOC_Os01g55830, LOC_Os01g55890, LOC_Os01g55974, LOC_Os01g56040, LOC_Os01g56100, LOC_Os01g56230, LOC_Os01g56320, LOC_Os01g56350, LOC_Os01g56400, LOC_Os01g56450, LOC_Os01g56550,
LOC_Os01g56600, LOC_Os01g56640, LOC_Os01g56660, LOC_Os01g56680, LOC_Os01g56790, LOC_Os01g56820, LOC_Os01g56860, LOC_Os01g56880, LOC_Os01g56910, LOC_Os01g56969, LOC_Os01g57004, LOC_Os01g57150, LOC_Os01g57210, LOC_Os01g57250, LOC_Os01g57360, LOC_Os01g57460, LOC_Os01g57550, LOC_Os01g57599, LOC_Os01g57650, LOC_Os01g57730, LOC_Os01g57770, LOC_Os01g57840, LOC_Os01g57840.1, LOC_Os01g57958, LOC_Os01g57960,
LOC_Os01g57968, LOC_Os01g58000, LOC_Os01g58020, LOC_Os01g58022, LOC_Os01g58024, LOC_Os01g58039, LOC_Os01g58080, LOC_Os01g58114, LOC_Os01g58130, LOC_Os01g58220, LOC_Os01g58470, LOC_Os01g58680, LOC_Os01g58690, LOC_Os01g58790, LOC_Os01g58890, LOC_Os01g58910, LOC_Os01g59060, LOC_Os01g59080, LOC_Os01g59120, LOC_Os01g59160, LOC_Os01g59440, LOC_Os01g59500, LOC_Os01g59520, LOC_Os01g59530, LOC_Os01g59600,
LOC_Os01g59660, LOC_Os01g59690, LOC_Os01g59730, LOC_Os01g59740, LOC_Os01g59800, LOC_Os01g59860, LOC_Os01g59920, LOC_Os01g59930, LOC_Os01g59970.1, LOC_Os01g59990, LOC_Os01g60020, LOC_Os01g60170, LOC_Os01g60190, LOC_Os01g60200, LOC_Os01g60270, LOC_Os01g60410, LOC_Os01g60600, LOC_Os01g60640, LOC_Os01g60660, LOC_Os01g60790, LOC_Os01g61030, LOC_Os01g61080, LOC_Os01g61320, LOC_Os01g61400, LOC_Os01g61410,
LOC_Os01g61430, LOC_Os01g61440, LOC_Os01g61500, LOC_Os01g61560, LOC_Os01g61610, LOC_Os01g61640, LOC_Os01g61670, LOC_Os01g61680, LOC_Os01g61760, LOC_Os01g61814, LOC_Os01g61860, LOC_Os01g62040, LOC_Os01g62060, LOC_Os01g62113.1, LOC_Os01g62210, LOC_Os01g62244.1, LOC_Os01g62290, LOC_Os01g62350, LOC_Os01g62370, LOC_Os01g62380, LOC_Os01g62390, LOC_Os01g62420, LOC_Os01g62584, LOC_Os01g62620, LOC_Os01g62810,
LOC_Os01g62820, LOC_Os01g62860, LOC_Os01g62870, LOC_Os01g62890, LOC_Os01g62950, LOC_Os01g62970, LOC_Os01g62999, LOC_Os01g63250, LOC_Os01g63270, LOC_Os01g63470, LOC_Os01g63620, LOC_Os01g63690, LOC_Os01g63800, LOC_Os01g63830, LOC_Os01g63840, LOC_Os01g63854, LOC_Os01g63890, LOC_Os01g63930, LOC_Os01g63950, LOC_Os01g64090, LOC_Os01g64110, LOC_Os01g64120, LOC_Os01g64190, LOC_Os01g64250, LOC_Os01g64410,
LOC_Os01g64440, LOC_Os01g64470.1, LOC_Os01g64520, LOC_Os01g64620, LOC_Os01g64680, LOC_Os01g64690, LOC_Os01g64700, LOC_Os01g64730, LOC_Os01g64760, LOC_Os01g64790, LOC_Os01g64820, LOC_Os01g64860, LOC_Os01g64870, LOC_Os01g64930, LOC_Os01g64960, LOC_Os01g64970, LOC_Os01g65090, LOC_Os01g65094, LOC_Os01g65230, LOC_Os01g65370, LOC_Os01g65400, LOC_Os01g65440, LOC_Os01g65480, LOC_Os01g65560, LOC_Os01g65620,
LOC_Os01g65670, LOC_Os01g65690, LOC_Os01g65720, LOC_Os01g65790, LOC_Os01g65880, LOC_Os01g65950, LOC_Os01g66050, LOC_Os01g66110, LOC_Os01g66120, LOC_Os01g66170, LOC_Os01g66180, LOC_Os01g66200, LOC_Os01g66280, LOC_Os01g66500, LOC_Os01g66510, LOC_Os01g66600, LOC_Os01g66720, LOC_Os01g66960, LOC_Os01g66980, LOC_Os01g67000, LOC_Os01g67010, LOC_Os01g67110, LOC_Os01g67134, LOC_Os01g67141, LOC_Os01g67160,
LOC_Os01g67210, LOC_Os01g67220, LOC_Os01g67330, LOC_Os01g67390, LOC_Os01g67500, LOC_Os01g67580, LOC_Os01g67720, LOC_Os01g67740, LOC_Os01g67850, LOC_Os01g68010, LOC_Os01g68030, LOC_Os01g68060, LOC_Os01g68160, LOC_Os01g68300, LOC_Os01g68324, LOC_Os01g68480, LOC_Os01g68500, LOC_Os01g68524, LOC_Os01g68570, LOC_Os01g68589, LOC_Os01g68598, LOC_Os01g68710, LOC_Os01g68770, LOC_Os01g68790, LOC_Os01g68800,
LOC_Os01g68840, LOC_Os01g68890, LOC_Os01g68940, LOC_Os01g68950, LOC_Os01g68950.1, LOC_Os01g69080, LOC_Os01g69110, LOC_Os01g69120, LOC_Os01g69250, LOC_Os01g69850, LOC_Os01g69870, LOC_Os01g69950, LOC_Os01g69970, LOC_Os01g70020, LOC_Os01g70060, LOC_Os01g70090, LOC_Os01g70100, LOC_Os01g70140, LOC_Os01g70170, LOC_Os01g70190, LOC_Os01g70210, LOC_Os01g70320, LOC_Os01g70390, LOC_Os01g70470, LOC_Os01g70670,
LOC_Os01g70710.1, LOC_Os01g70730, LOC_Os01g70740, LOC_Os01g70770, LOC_Os01g70850, LOC_Os01g70930, LOC_Os01g70980, LOC_Os01g71050, LOC_Os01g71170, LOC_Os01g71190, LOC_Os01g71200, LOC_Os01g71230, LOC_Os01g71300, LOC_Os01g71624, LOC_Os01g71990, LOC_Os01g72009.1, LOC_Os01g72080, LOC_Os01g72090, LOC_Os01g72200, LOC_Os01g72240, LOC_Os01g72350, LOC_Os01g72380, LOC_Os01g72430, LOC_Os01g72520, LOC_Os01g72530,
LOC_Os01g72570, LOC_Os01g72650, LOC_Os01g72800, LOC_Os01g72810, LOC_Os01g72870, LOC_Os01g72889, LOC_Os01g72900, LOC_Os01g72900.1, LOC_Os01g72950, LOC_Os01g72960, LOC_Os01g72980, LOC_Os01g73024, LOC_Os01g73120, LOC_Os01g73140, LOC_Os01g73160, LOC_Os01g73230, LOC_Os01g73234, LOC_Os01g73300, LOC_Os01g73310, LOC_Os01g73450, LOC_Os01g73550, LOC_Os01g73570, LOC_Os01g73760, LOC_Os01g73770, LOC_Os01g73780,
LOC_Os01g73790, LOC_Os01g73840, LOC_Os01g73880, LOC_Os01g73960, LOC_Os01g73990, LOC_Os01g74152, LOC_Os01g74180, LOC_Os01g74190, LOC_Os01g74200, LOC_Os01g74300, LOC_Os01g74320, LOC_Os01g74340, LOC_Os01g74460, LOC_Os01g74640, LOC_Os01g74650, LOC_Os02g01030, LOC_Os02g01070, LOC_Os02g01110, LOC_Os02g01130, LOC_Os02g01180, LOC_Os02g01250, LOC_Os02g01280, LOC_Os02g01332, LOC_Os02g01340, LOC_Os02g01350,
LOC_Os02g01440, LOC_Os02g01450, LOC_Os02g01560, LOC_Os02g01720, LOC_Os02g01810, LOC_Os02g01870, LOC_Os02g01920, LOC_Os02g02130, LOC_Os02g02340, LOC_Os02g02390, LOC_Os02g02470, LOC_Os02g02520, LOC_Os02g02524, LOC_Os02g02530, LOC_Os02g02550, LOC_Os02g02570, LOC_Os02g02690, LOC_Os02g02700, LOC_Os02g02780, LOC_Os02g02800, LOC_Os02g02840, LOC_Os02g02850, LOC_Os02g02860, LOC_Os02g02870, LOC_Os02g02890.1,
LOC_Os02g02900, LOC_Os02g02940, LOC_Os02g02960, LOC_Os02g03010, LOC_Os02g03020, LOC_Os02g03040, LOC_Os02g03100, LOC_Os02g03250, LOC_Os02g03330, LOC_Os02g03340, LOC_Os02g03470, LOC_Os02g03540, LOC_Os02g03575, LOC_Os02g03580, LOC_Os02g03600, LOC_Os02g03610, LOC_Os02g03730, LOC_Os02g03860, LOC_Os02g04040, LOC_Os02g04050, LOC_Os02g04080, LOC_Os02g04100, LOC_Os02g04130, LOC_Os02g04180, LOC_Os02g04260,
LOC_Os02g04460, LOC_Os02g04480, LOC_Os02g04560, LOC_Os02g04660, LOC_Os02g05245, LOC_Os02g05370, LOC_Os02g05430, LOC_Os02g05440, LOC_Os02g05480, LOC_Os02g05500, LOC_Os02g05510, LOC_Os02g05630, LOC_Os02g05810, LOC_Os02g06090, LOC_Os02g06340, LOC_Os02g06370, LOC_Os02g06400, LOC_Os02g06480, LOC_Os02g06640, LOC_Os02g06650, LOC_Os02g06700, LOC_Os02g06760, LOC_Os02g06890, LOC_Os02g06910, LOC_Os02g06920,
LOC_Os02g06930, LOC_Os02g07040, LOC_Os02g07060, LOC_Os02g07110, LOC_Os02g07120, LOC_Os02g07210, LOC_Os02g07230, LOC_Os02g07240, LOC_Os02g07250, LOC_Os02g07350, LOC_Os02g07410, LOC_Os02g07420, LOC_Os02g07490, LOC_Os02g07650, LOC_Os02g07740, LOC_Os02g07780, LOC_Os02g07840, LOC_Os02g07890, LOC_Os02g07910, LOC_Os02g07960, LOC_Os02g07980, LOC_Os02g08090, LOC_Os02g08120, LOC_Os02g08180, LOC_Os02g08260,
LOC_Os02g08364, LOC_Os02g08380, LOC_Os02g08440, LOC_Os02g09140, LOC_Os02g09340, LOC_Os02g09380, LOC_Os02g09420, LOC_Os02g09460, LOC_Os02g09470, LOC_Os02g09480, LOC_Os02g09590, LOC_Os02g09600, LOC_Os02g09670, LOC_Os02g09780, LOC_Os02g09820, LOC_Os02g09930, LOC_Os02g09940, LOC_Os02g10080, LOC_Os02g10130, LOC_Os02g10160, LOC_Os02g10180, LOC_Os02g10200, LOC_Os02g10220, LOC_Os02g10230, LOC_Os02g10310,
LOC_Os02g10370, LOC_Os02g10374, LOC_Os02g10390, LOC_Os02g10510, LOC_Os02g10540, LOC_Os02g10690, LOC_Os02g10720, LOC_Os02g10780, LOC_Os02g10790, LOC_Os02g10810, LOC_Os02g10820, LOC_Os02g10940, LOC_Os02g11030, LOC_Os02g11050, LOC_Os02g11640, LOC_Os02g11859, LOC_Os02g11950, LOC_Os02g12570, LOC_Os02g12580, LOC_Os02g12760, LOC_Os02g12794, LOC_Os02g12800, LOC_Os02g12870, LOC_Os02g13170, LOC_Os02g13200
